phosphatidylinositol transfer activity
Canis lupus familiaris, Gene Ontology annotations

Removes phosphatidylinositol from a membrane or a monolayer lipid particle, transports it through the aqueous phase while protected in a hydrophobic pocket, and brings it to an acceptor membrane or lipid particle.

Identifier: GO:0008526
Synonyms: phosphatidylinositol carrier activity
Parent terms: is a lipid transfer activity
Aspect: molecular function
Evidence codes: IBA biological aspect of ancestor; IEA electronic annotation

Genes annotated directly (7):
- C2CD2L (C2CD2 like): enables, IBA; IEA
- PITPNA (phosphatidylinositol transfer protein alpha): enables, IEA; IBA
- PITPNB (phosphatidylinositol transfer protein beta): enables, IEA; IBA
- PITPNC1 (phosphatidylinositol transfer protein cytoplasmic 1): enables, IEA; IBA
- PITPNM2 (phosphatidylinositol transfer protein membrane associated 2): enables, IEA
- PITPNM3 (PITPNM family member 3): enables, IEA
- TIPE3 (TNF alpha induced protein 8 like 3): enables, IBA
